# Pentalogy of Cantrell

Organism: Homo sapiens
Source: Enrichr library Rare Diseases AutoRIF Gene Lists
Set type: genes associated with a disease
Resource: https://amp.pharm.mssm.edu/geneshot/

Genes (38):
- CHIA (chitinase acidic)
- DVL1 (dishevelled segment polarity protein 1)
- MYH9 (myosin heavy chain 9)
- NKX2-5 (NK2 homeobox 5)
- WLS (Wnt ligand secretion mediator)
- MKS1 (MKS transition zone complex subunit 1)
- CR1 (complement C3b/C4b receptor 1 (Knops blood group))
- SHH (sonic hedgehog signaling molecule)
- MESP1 (mesoderm posterior bHLH transcription factor 1)
- LRP6 (LDL receptor related protein 6)
- FLNA (filamin A)
- SACS (sacsin molecular chaperone)
- SMS (spermine synthase)
- PITX2 (paired like homeodomain 2)
- FMN2 (formin 2)
- BMP7 (bone morphogenetic protein 7)
- MMP23B (matrix metallopeptidase 23B)
- POLE (DNA polymerase epsilon, catalytic subunit)
- LRP5 (LDL receptor related protein 5)
- NODAL (nodal growth differentiation factor)
- BMP5 (bone morphogenetic protein 5)
- TAGLN (transgelin)
- FZD2 (frizzled class receptor 2)
- ALDH1A2 (aldehyde dehydrogenase 1 family member A2)
- HAND1 (heart and neural crest derivatives expressed 1)
- TEC (tec protein tyrosine kinase)
- ATM (ATM serine/threonine kinase)
- PORCN (porcupine O-acyltransferase)
- BMP2 (bone morphogenetic protein 2)
- TBX5 (T-box transcription factor 5)
- AXIN2 (axin 2)
- GAN (gigaxonin)
- ZFPM2 (zinc finger protein, FOG family member 2)
- POR (cytochrome p450 oxidoreductase)
- HAND2 (heart and neural crest derivatives expressed 2)
- SRI (sorcin)
- RAN (RAN, member RAS oncogene family)
- PAH (phenylalanine hydroxylase)
